Organism: Homo sapiens
Source: miEAA, miRTarBase mature

microRNAs (1):
- hsa-miR-335-5p

microRNA set: MMRN1
